Organism: Mus musculus
Source: Enrichr library Allen Brain Atlas
Set type: genes expressed above or below the brain average in a brain structure
Resource: http://www.brain-map.org/

Up-regulated or higher (301):
Zbed3 Efhc1 Mcm4 Cyp26a1 Haus4 Rarb Myo1b Utrn Lrrc63 Rasgrp2 Zbtb8os Slc43a1 Degs2 Aadac Pard3 Flrt3 Snx20 Ric8b Rubcnl Adora2a Snx25 Pde8b Pcdhga7 Calr3 Acvr2b
Drd2 Ppp1r2 Iapp Cxcl13 Ears2 Cdk20 Kazn Cnfn Psapl1 Adcy5 Garin1b Adra2c Lipi Btg3 Htr5a Aspn Pcdha6 Nphp1 Tmem239 Slc22a1 Fastkd5 Mro Cacna2d3 Pik3c2b Ccm2
Dmrtb1 Smurf2 Kcnk2 Spry2 F2 SLC22A24 Tmem213 Abcg2 Cdk19 Drd1 Hhipl1 Sntg2 Otof Syde2 Tbc1d30 Ryr1 Mn1 Crabp2 Nab2 Gucy1a1 Grap2 Crisp2 Rnpepl1 Vrk2 Filip1
Arl6 Cdhr3 Stil Clhc1 Tbc1d16 Wdpcp Col5a2 Emx1 Slpi Crybg3 Nup43 Sytl5 Nr2c2ap Itgav Kcnip2 Nup93 Bcl11b Krt14 Lipt1 Adcy4 Efhc2 Zfp516 Gnb5 Rwdd2b Cnot6l
Arg2 Htr1b Osbpl8 Snip1 Pde6a Rgs9 Eaf2 Mageb16 Uhrf1 Cacna1h Hsd3b1 Fxyd4 Magt1 Per2 Slc22a3 Avil Hfm1 Rragd Kif18a Llph Rnasel Itga5 Abcc6 Aqp7 Ahsg
Nrp2 Dhx40 Tmem125 C10ORF10 Gpr88 Cnga1 Gpr83 Hscb Pde7b Ssh2 Sertad4 Chn2 C6ORF211 Kcna5 B3gnt2 Cdc42ep3 Acy1 Ccrl2 Wfs1 Rem2 Serpina9 Ddx5 Ust Lhx6 Tac1
Tacr1 Gcnt3 Slc17a2 Vil1 Foxl1 Dgkb Pde10a Dnmbp Smyd1 Slc25a24 Ccnb1 Kcnj2 Nupr1 Il17b Tomm70a Ivns1abp Cd3d Robo1 Gpr6 Ercc8 Cdc42ep5 UGT2B10 Penk Dmbt1 Bcr
Rgs20 Fbxo8 Pitpnm2 Arhgap10 C12ORF50 Fbxo48 Cryba1 Dmrt1 E2f2 Tiam1 Pde4b Ebf4 Ppp2r2a Pwp1 Mep1a Pold1 Hand1 Trps1 Cav1 Bik Rhebl1 Guca1a Slc1a7 Pbld1 Kcne4
Plac1 Slc26a5 Kcnj4 Cckar Neu4 Tmem88 Wnk4 Ccdc146 Tcf21 Slc25a32 CYP3A7 Smyd3 Sele Gnrh1 Nanos1 PCDHGB3 Il2rg Tmtc1 Vwa5a Gprin3 Ankrd60 Irak3 Rps6ka5 Gng7 Sema5b
Usp28 Gpr149 Rtl3 Ca11 Drd3 MGC50722 Spata13 Lrrk2 Pebp4 Kprp Arl13b Chad Strn Hsd3b7 Npffr2 Scara5 Cox15 Dppa4 Tmtc2 Mst1r Shq1 Ybx1 Gucy2d Lenep Zswim6
Wnt2 Fasl Ppp1r7 Nanp Pou2af1 Gnal Inf2 Isl1 Cbr3 Klhl10 Tcf15 Pttg1ip Papolb Tbc1d8 Rrad Itgb8 Gabrd Padi4 Gadd45b Nlrp9b Spats1 Dlx6 Clip4 Sh3rf2 Gsg1l
Tesc Chrm4 Chmp1b Ralgps2 Peli1 Erlin1 Hoxd3 Lingo3 Pou3f4 Gtf2h1 Npy1r Prr15l Pdyn Speg Upb1 Rasd2 C6ORF165 Mchr1 C1qtnf7 Pgm3 Nr0b1 Dcbld1 Smg5 Nts Sh2d5
Slc4a11

Down-regulated or lower (300):
ZNF398, Rragc, Aldh7a1, Fggy, Podxl2, Prepl, Tmem25, Pygb, Septin2, Csf1, Ubfd1, Rc3h1, Nrsn1, Slc35b1, Eml2, Slc7a5, Cd83, Eef2, Psma5, Cnnm2, Wsb1, Ehmt2, Fam149a, Jam3, Spag5,
Pnkd, Ltn1, Klhdc2, Abca2, Lsamp, Rere, Gga3, Dnajc6, Adamtsl2, Trpc4ap, Nckipsd, Gtpbp8, Odf2, Lig3, Hdac7, Enpp2, Bcap31, Abhd8, UTP14C, Fxyd7, Flnb, Cacna1g, Hspd1, Kansl3, Acad9,
Kif5b, C16ORF58, Capns1, Ppfibp2, Thsd4, Scarb2, Nap1l4, Dock9, Mtrr, Mta3, Bend6, Nars1, Slc35e3, Sqle, Pgap4, Crls1, Daam2, Cdh22, C5ORF51, Psmb7, Stam, Rpl26, Me1, Pla2g7, Mmaa,
Apaf1, Tulp4, Rimklb, Vapb, Mrpl22, Rdx, Ywhah, Stmn2, Crkl, Elovl6, Kcnc2, Ift81, Hjurp, Dip2a, Rgs5, Zmat4, Lamtor2, Adamts2, Stard4, SERPINA3, Limk1, Usp54, Gas6, TAZ, Dstn,
Cct6a, Ankrd24, Sdcbp, Trim3, Smyd2, Adprh, Rnf6, Bach1, Cct8, Hsp90b1, Ankrd13d, Slc6a9, Itsn1, Tmem145, Nol10, Caskin1, Cast, Sptlc2, Prox1, Prep, Polr2a, Synj2, Ppm1a, Mpdz, Scg3,
Des, Septin7, Ly6e, Polr2m, Plcb4, Col4a1, Psmc1, Ttll5, Oat, Sec24d, Insig1, Sparcl1, Catsper2, Acss2, Fasn, Clcn6, Kcna2, Rpl28, Alg2, Fgfr2, C2ORF72, Ncald, Pcdhgc4, Eif3f, Grp,
Npas1, Rps10, Clk3, Plp1, Sirt2, Bcat1, Wnt9a, Fkbp4, Clk1, Calb2, Smad7, Selenop, Mast1, Uqcr11, Tie1, Fgfr3, Optn, Rps8, Aatk, Tcea2, Fgf13, Ctif, Ctbp1, Pex5l, Astn2,
Cadm3, L1cam, Klhdc10, Paqr8, Thy1, Cib2, Hk1, Emb, Brd9, Iqsec1, Apba1, Atp6v1g2, Edil3, Kif5a, Aifm3, CTSV, Grik1, Ring1, Lmtk3, Tead1, Dtx1, Tdp2, Pdcd6ip, Srp19, Rabac1,
Htra2, Slc4a8, Phf20, Glrb, Atp8a2, Agpat4, Cbln1, Tmt1a, Igfbp5, Plcl1, Adam11, G6pc3, C17ORF62, Adipor2, Mastl, Rwdd2a, Fam234a, Mapk11, Otx2, KIAA0930, Zbtb4, Ate1, Cnn3, Zfp512, Cd82,
Ano10, Dmac2l, Sema4g, Kndc1, Nprl3, Gria4, Hes7, Ctps1, Tspan6, Lgmn, Prdx1, Aldoc, Hes3, Pgm2l1, Efna5, Wdr77, Tbkbp1, Gnas, Npdc1, Ywhaq, Lmo4, Maea, Ret, Nmnat2, Mtss2,
Glb1, Atp13a2, Wscd1, Lamp1, Cd93, Unc5b, Nme2, Aktip, Birc6, Ehd2, Clasp1, Tmem150c, Taf1, Rit2, Fnbp1, Pfdn2, Ddx3x, Synj1, Marchf11, Ncoa7, Sin3b, Pdgfra, Hectd2, Tfam, Zmat2,
Cd81, Scnm1, Kctd3, Ubr4, Tsc22d3, Ephb3, Flot2, Cr1l, Nap1l3, Dgkq, Tmem59l, Iqcj, Anln, Frmd4a, Spns2, Tubb2b, Rhoa, Flt3, Ndufs8, Atg4b, Itpk1, Ypel4, Pparg, Phgdh, Col15a1

Gene set: Olfactory tubercle
